Organism: Danio rerio
Source: Gene Ontology annotations
Aspect: molecular function
Evidence codes: IBA biological aspect of ancestor

Genes annotated directly (1):
- slc6a14 (solute carrier family 6 member 14): enables, IBA

GO term: neutral, basic amino acid:sodium:chloride symporter activity
Enables the transfer of a solute or solutes from one side of a membrane to the other according to the reaction: neutral/basic amino acid(out) + Na+(out) + Cl-(out) = neutral/basic amino acid(in) + Na+(in) + Cl-(in).
Identifier: GO:0015374
Parent terms: is a amino acid:sodium symporter activity
